Organism: Homo sapiens
Source: GenCC gene-disease validity submissions

Genes (1):
- GMPPB (GDP-mannose pyrophosphorylase B): strong (autosomal recessive, Ambry Genetics); strong (autosomal recessive, Labcorp Genetics (formerly Invitae)) PMID:26133662 PMID:27874200; definitive (autosomal recessive, G2P) PMID:23768512

Disease: muscular dystrophy-dystroglycanopathy (congenital with brain and eye anomalies), type A14
Identifier: MONDO:0014140
